# (2R)-hydroxyphenylpyruvate reductase [NAD(P)H] activity

Organism: Bos taurus
Source: Gene Ontology annotations
Aspect: molecular function
Evidence codes: IEA electronic annotation; ISS sequence or structural similarity

Catalysis of the reaction: (2R)-2-hydroxy-3-(4-hydroxyphenyl)propanoate + NAD(P)+ = 3-(4-hydroxyphenyl)pyruvate + NAD(P)H + H+.

Genes annotated directly (1):
- MDH1 (malate dehydrogenase 1): enables, ISS; IEA

Identifier: GO:0047995
Parent terms: is a (2R)-2-hydroxyacid dehydrogenase (NAD+) activity
